Organism: Homo sapiens
Source: DSigDB
Evidence: approved drug, ChEMBL activity

Targets (4):
- ALDH1A1 (aldehyde dehydrogenase 1 family member A1): Potency 12589.3 nM
- KDM4A (lysine demethylase 4A): Potency 79432.8 nM
- NFE2L2 (NFE2 like bZIP transcription factor 2): Potency 54482.7 nM
- PLIN1 (perilipin 1): IC50 3708.0 nM

Compound: citric acid
